# SLC39A8

Organism: Homo sapiens
Source: miEAA, miRTarBase mature

microRNAs (6):
- hsa-miR-192-5p
- hsa-miR-1260b
- hsa-miR-331-3p
- hsa-miR-30c-1-3p
- hsa-miR-488-3p
- hsa-miR-215-5p
